Organism: Drosophila melanogaster
Source: FlyEnrichr library GO Biological Process GeneRIF Predicted zscore
Set type: genes predicted for the term from their co-expression with genes already linked to it

Genes (23):
- Sce (Sex combs extra)
- Bub3 (Bub3)
- Snr1 (Snf5-related 1)
- pont (pontin)
- JMJD6 (Jumonji domain containing 6)
- Psf1 (Partner of Sld Five 1)
- TFAM (mitochondrial transcription factor A)
- icln (icln)
- MRG15 (MORF-related gene 15)
- Hpf1 (Histone PARylation factor 1)
- Caf1-55 (Chromatin assembly factor 1, p55 subunit)
- atms (antimeros)
- Pgam5 (Phosphoglycerate mutase 5)
- Cpsf100 (Cleavage and polyadenylation specificity factor 100)
- polo (polo)
- csul (capsuleen)
- aurB (aurora B)
- asf1 (anti-silencing factor 1)
- Su(var)205 (Suppressor of variegation 205)
- dUTPase (Deoxyuridine triphosphatase)
- Hel25E (Helicase at 25E)
- pch2 (pachytene checkpoint 2)
- Art1 (Arginine methyltransferase 1)

Gene list: ovarian nurse cell to oocyte transport (GO:0007300)
